Set: chemotherapy
Species: Homo sapiens
Database: Harmonizome dataset GeneRIF Biological Term Annotations
Set type: biological term
Association: gene-biological term associations from literature-supported statements describing functions of genes
Measurement: association by literature curation

Genes (570):
PRKCD, BCL2L1, MIR222, FGF2, EIF3A, SLC2A1, CD24, CIP2A, MMP9, POU5F1B, HLF, LTA, NEFL, SPA17, FLT3LG, UBE2I, FLT3, IL2, BAG1, PDGFC, ANXA1, CASP10, SPP1, HLA-G, RPS6KB1,
CHFR, TRAP1, ERBB4, HCK, LCN2, IGFBP3, WEE1, DIABLO, AIFM1, DKK4, IL6R, NFE2L2, UQCC1, ABCC5, TMEM205, IGF2, MIR19B1, CCL20, SMAD4, TOP2B, INSR, HGF, PIK3CA, FGFR4, USP9X,
XIAP, CD46, MIR27A, ESR2, HIF1A, TOP2A, LYN, GDF15, DYRK2, HTR3C, BAALC, FOXP3, LMNA, CASP8, OGFR, NPM1, XRCC6, MITF, ALK, PAX8, BCR, MIR148A, CFLAR, ABCC3, HSPA5,
MNDA, CXCR4, APC, MIR21, TNF, XPC, SFTPA1, IL22, EML4, SLC22A2, HRAS, MMP3, SLC28A1, MDM4, CASP3, FGFR1, GATA1, CLPTM1L, LAPTM4B, PDGFRB, PPARG, SCGB2A2, BIRC5, TYMP, LDHA,
ARID1A, PTEN, BRAF, ARL6IP5, IGF1, ENTPD5, FLT4, KLF6, PIK3CD, MMS19, NEWENTRY, MLLT10, CDK5, ABCC2, GRB7, CCR6, MTHFR, CLU, RAD21, IDH2, SFN, MIR138-1, SULF2, SET, BPIFA1,
SATB1, TUBB4B, IL6, MTDH, FCN1, SNCG, PARK7, IRF1, MIR340, SKP2, CD274, CCR4, IL10, MUCL1, TGFB1, FOXA1, GSTM1, BCL2L11, CHEK2, SLCO1A2, ATM, MLH1, MKI67, CDKN2B, DUT,
MCL1, FCGR3A, ANGPTL2, YWHAQ, UMPS, RHBDD2, BRCA1, RACK1, TK1, FHIT, CCND1, ATP7B, HSD17B10, PML, BMP6, PTPN13, CDH1, PLAU, IDO1, ABCC1, MIR625, BSG, SULT1A1, SLC31A1, CTLA4,
MSH3, XRCC3, PDE3B, JAK2, XRCC1, F3, TBXT, CDK6, CD226, CYP2C8, MTRR, SYK, LEP, ANG, CREM, RPL8, GJB2, PRKCA, CXCR3, MMP12, MS4A1, HSPA4, VASH1, HOXB8, E2F1,
ZBTB7A, FOLH1, LUM, TP53, CDK1, NFKB1, IGF2R, NRCAM, PARP9, LEPR, FANCF, MUC1, VEGFA, KIT, ALDH1A1, TLE3, YAP1, TUBB2A, AKR1B10, CHIT1, MIR122, MN1, KRT19, HADHA, DAP,
APAF1, AMH, MPO, VEGFC, UPRT, CRP, SLCO1B3, CDA, CDKN1A, ABRAXAS1, MYC, ALOX12, CD55, GSK3B, CTSL, TLR9, F2, ADRB2, GGH, USP28, MIR19A, DBI, NCOA3, RASSF1, FGFR3,
SMYD2, CCL2, BNIP3, GZMB, DLL4, TMSB15A, TYMS, MIR34A, BCL2, GOLPH3, ANP32A, CXCL17, MLKL, TERT, SERPINB3, APEX1, FASLG, IGF1R, CD28, KLK11, ELAVL1, RARB, GNAS, CISH, RUNX1,
TWIST2, ALCAM, DNMT1, NANOG, MIR22, LGR5, EI24, CST3, UGT1A1, COL18A1, FKBP5, MASP2, CHI3L1, YBX1, S100P, FASN, ERCC5, UMOD, NR1I2, HMOX1, ERCC2, TP63, MVP, HMGB1, TFAP2E,
CXCR2, PTGER1, GSTO2, NME1, NT5E, PTK7, MIR633, TP73, ERCC1, RHOA, TBXAS1, RB1, S100A9, MBL2, HTRA2, HSPG2, KMT2A, SLC28A3, FLT1, FGF1, HSPB1, KRT20, MGMT, HSPB2, HOXA9,
CTSZ, TLR4, IGFBP7, AR, MSLN, PRMT5, SERPINF1, PPARD, TWIST1, BRCA2, TXNIP, IL21, AGPS, KLK3, MIR200C, PPARA, DPP4, CYP3A4, TUBB3, THBS1, NR4A2, PGR, MIR125B1, CD44, EGFL7,
MT2A, RUNX3, MAPK8, USP8, MAPT, WT1, MIR223, MIR92A1, HMGB2, ITGB1, BCL2L12, NQO1, AURKB, YES1, ERAS, NRG1, GALNT14, CAMP, CCNE1, MIR130A, MIR126, TIMP1, CD74, FAS, TNFRSF8,
BAX, MIR150, IDH1, STAT6, PARP1, MT1G, PSMD10, AQP9, SIRT1, REST, FCGR2B, SHH, RFC1, PTGER3, ALB, CD59, HDAC5, PKD2, PRKCH, SLC29A1, FKBP4, NBN, CASP7, SDC1, TNFRSF6B,
CEACAM5, CDKN1B, HSPA4L, MIR100, RELA, NDRG1, FBXW7, SOD2, RAC1, CCNB1, TP53BP1, MIR107, AOC1, HTR3D, NOTCH1, FOXM1, IL4, HSP90AA1, MIR17, MDK, PTK2, CHGA, RAD51, E2F3, CA9,
AGER, EDN1, MTOR, TTF1, HBEGF, CXCL8, ITGAV, ERBB2, PLK2, MET, CXCR1, CYP2D6, RUNX2, MAGED4B, HDAC6, NPPB, ABCC11, PRAME, REV3L, TPMT, SPARC, EZH2, SLC7A11, PEBP1, CYP2E1,
ADAM17, CAPN2, MIR146A, PICALM, DPYD, BLMH, LOXL2, EPS8, IKZF1, BTG2, MSH2, HOXA6, FCER2, BCL6, FTH1, ESR1, XPA, PROC, CDH2, DTX3L, ABCC10, PTGS2, REV1, CRYAB, AFP,
UBE2B, MAGEA3, FCGR3B, TNFRSF10A, RRM2, KRAS, PARG, MMP2, LGALS7, PTP4A3, CYP3A5, AURKA, CD34, MUC16, MMP1, ADH1A, MMP7, SERPINE1, CUX1, EGFR, GSTT1, STAT1, EP300, SCN1A, AKT1,
ROCK1, KRT18, BID, TCF3, PINX1, TIMP2, GJA3, KDR, ASNS, PIK3CG, CTSD, TNFRSF10B, ABCC4, IL23A, COMT, EPHA2, RRM2B, ABCG2, STAT3, EFNA4, XAF1, CYP2C9, CXCL12, MMP11, BMP4,
WFDC2, GSTP1, TERF2IP, XRCC5, LDHB, VDR, CD33, GPX3, MAL, ENO2, PARP14, POU3F1, CD80, PROM1, MDM2, BAK1, HOXB5, SERPINB5, ILK, DAPK1, EZR, CD163, ZNF217, NOS3, ABCB1,
SOX2, PCLAF, MYCN, CYP2B6, RRM1, CEBPA, NCAM1, POU5F1, PRDX2, WDR62, NUP214, CYBA, PRNP, TOP1, MIR650, NRAS, AQP2, FGR, CDKN2A, HTRA1
